Gene set: calcium-dependent activation of synaptic vesicle fusion
Species: Homo sapiens
Database: Harmonizome dataset GO Biological Process Annotations 2025
Link: http://amigo.geneontology.org/amigo/term/GO:0099502
Set type: biological process
Association: gene-biological process associations from curated gene annotations
Measurement: association by literature curation

Genes (12):
DOC2A, DOC2B, RPH3A, RPH3AL, SYT1, SYT12, SYT13, SYT2, SYT4, SYT5, SYT7, SYT8
